Organism: Mus musculus
Source: Enrichr library MGI Mammalian Phenotype 2017
Set type: genes associated with a phenotype

Genes (10):
Myo6, Kcnq1, Chd7, Pou4f3, Slitrk6, Kcnj10, Zeb1, Dlx5, KCNE1B, Espn

Set: MP:0004409 abnormal crista ampullaris neuroepithelium morphology
